Organism: Saccharomyces cerevisiae S288C
Source: Alliance of Genome Resources disease annotations
Evidence codes: IEA electronic annotation

Associated genes (1):
- HOP2 (Hop2p): implicated via orthology, IEA based on PSMC3IP (Hsa)

Disease: ovarian dysgenesis 3
A 46 XX gonadal dysgenesis that has material basis in homozygous mutation in the PSMC3IP gene on chromosome 17q12-q21.
Identifier: DOID:0080495
Synonyms: ODG3
Parent terms: is a autosomal recessive disease; is a 46 XX gonadal dysgenesis
